etoposide pharmacodynamics pathway
Rattus norvegicus, Rat Genome Database Pathway Ontology annotations

The pathway of etoposide-target interactions and of the biochemical or physiological responses to drug. Etoposide is a cytotoxic anticancer drug in the topoisomerase inhibitor class. Genetic variations can cause differences in the response of the organism to the drug.

Identifier: PW:0002346
Parent terms: is a etoposide drug pathway
Evidence codes: ISO sequence orthology

Genes annotated directly: ISO from SMPDB (20):
- Abcb1a (ATP binding cassette subfamily B member 1A)
- Abcc3 (ATP binding cassette subfamily C member 3)
- Cyp3a2 (cytochrome P450, family 3, subfamily a, polypeptide 2)
- Cyp3a9 (cytochrome P450, family 3, subfamily a, polypeptide 9)
- Dnajb11 (DnaJ heat shock protein family (Hsp40) member B11)
- Erp29 (endoplasmic reticulum protein 29)
- Hsp90b1 (heat shock protein 90 beta family member 1)
- Hspa5 (heat shock protein family A (Hsp70) member 5)
- Hyou1 (hypoxia up-regulated 1)
- Mpo (myeloperoxidase)
- Pdia2 (protein disulfide isomerase family A, member 2)
- Pdia4 (protein disulfide isomerase family A, member 4)
- Pdia6 (protein disulfide isomerase family A, member 6)
- Ppib (peptidylprolyl isomerase B)
- Ptgs1 (prostaglandin-endoperoxide synthase 1)
- Ptgs2 (prostaglandin-endoperoxide synthase 2)
- Sdf2l1 (stromal cell-derived factor 2-like 1)
- Top2a (DNA topoisomerase II alpha)
- Top2b (DNA topoisomerase II beta)
- Ugt1a1 (UDP glucuronosyltransferase family 1 member A1)
